GSN (Homo sapiens): relations recorded in curated interaction databases

GSN interacts with ABRA (BioGRID) [PMID 33961781]; ACBD4 (IntAct) [PMID 32814053]; ACTA1 (BIND/IntAct/DIP/BioGRID/HPRD) [PMID 2395459, 8395021, 10583954, 10854330, 12356759, 14527665 and 5 more]; ACTA2 (BioGRID) [PMID 33961781]; ACTB (BIND/IntAct/BioGRID/HPRD) [PMID 2395459, 10945978, 15215896, 26496610, 27107014, 33961781 and 1 more]; ACTBL2 (IntAct/BioGRID) [PMID 28514442, 33961781]; ACTC1 (BioGRID) [PMID 30890647, 33961781]; ACTG1 (IntAct/BioGRID/HPRD) [PMID 7849017, 27107014, 35271311]; ACTN4 (BioGRID/HPRD) [PMID 11733011]; ACTR10 (BioGRID) [PMID 33961781]; ACTR1A (BioGRID) [PMID 33961781]; ACTR1B (IntAct/BioGRID) [PMID 26186194, 28514442, 33961781]; ACTR2 (IntAct/BioGRID) [PMID 26496610]; ADAMTSL4 (IntAct) [PMID 32814053]; ADGRG2 (HPRD) [PMID 15174051]; ADRA1B (HPRD) [PMID 15174051]; AGA (HPRD) [PMID 15174051]; AGGF1 (IntAct) [PMID 32814053]; AGR2 (BioGRID) [PMID 30575818]; AHCY (IntAct) [PMID 28877994]; AHSG (HPRD) [PMID 15174051]; AIF1 (IntAct) [PMID 32814053]; AKAP9 (IntAct) [PMID 32814053]; AKIP1 (IntAct) [PMID 32814053]; AKT3 (IntAct/BioGRID) [PMID 30833792].
GSN interacts with ALB (IntAct/BioGRID/HPRD) [PMID 15174051]; AMPD3 (HPRD) [PMID 15174051]; ANLN (BioGRID) [PMID 31586073]; AP1M1 (HPRD) [PMID 15174051]; AP4E1 (HPRD) [PMID 15174051]; APOA1 (HPRD) [PMID 15174051]; APOA2 (HPRD) [PMID 15174051]; APOA4 (HPRD) [PMID 15174051]; APOC1 (HPRD) [PMID 15174051]; APOC2 (HPRD) [PMID 15174051]; APOC3 (HPRD) [PMID 15174051]; APOE (HPRD) [PMID 15174051]; APP (BioGRID/HPRD) [PMID 10329371]; AR (BIND/IntAct/DIP/BioGRID/HPRD) [PMID 12941811, 15604093, 19574450, 22116683]; ARHGAP11A (IntAct/BioGRID) [PMID 32203420]; ARHGAP24 (BioGRID) [PMID 36168627]; ARHGEF17 (IntAct/BioGRID) [PMID 32203420]; ARHGEF38 (IntAct) [PMID 32814053]; ARL2BP (IntAct) [PMID 32814053]; ARRB1 (IntAct/BioGRID) [PMID 17620599]; ARRB2 (IntAct/BioGRID) [PMID 17620599]; ASIC4 (IntAct) [PMID 32814053]; ATM (HPRD) [PMID 15174051]; ATP5IF1 (IntAct) [PMID 32814053]; ATXN7L1 (IntAct) [PMID 32814053].
GSN interacts with AUNIP (IntAct) [PMID 32814053]; BAG1 (BioGRID) [PMID 34428256]; BAHD1 (IntAct) [PMID 32814053]; BAP1 (BioGRID) [PMID 35446349]; BATF (IntAct) [PMID 32814053]; BBC3 (HPRD) [PMID 15174051]; BCAR1 (HPRD) [PMID 11577104]; BCAT1 (IntAct) [PMID 32814053]; BCL7A (IntAct/BioGRID) [PMID 28514442, 33961781]; BCL7C (IntAct/BioGRID) [PMID 28514442, 33961781]; BEX5 (IntAct) [PMID 32814053]; BLZF1 (IntAct) [PMID 32814053]; BMI1 (IntAct) [PMID 34316702]; BRD2 (IntAct) [PMID 21179020]; BRPF3 (IntAct) [PMID 32814053]; BTF3 (BioGRID) [PMID 33644029]; C10orf88 (IntAct) [PMID 32814053]; C3orf36 (IntAct) [PMID 32814053]; CABLES1 (HPRD) [PMID 15174051]; CAMTA1 (HPRD) [PMID 15174051]; CAP2 (IntAct) [PMID 27107014]; CAPN3 (IntAct) [PMID 32814053]; CAPZA2 (IntAct/BioGRID) [PMID 26496610]; CAPZB (BioGRID) [PMID 35271311]; CASP3 (BioGRID/HPRD) [PMID 9323209, 18723680].
GSN interacts with CASP4 (IntAct/BioGRID) [PMID 17353931]; CBX4 (IntAct) [PMID 32814053]; CCDC14 (IntAct) [PMID 32814053]; CCDC141 (IntAct) [PMID 32814053]; CCN4 (IntAct) [PMID 32814053]; CCND2 (BioGRID) [PMID 27371349]; CDC45 (HPRD) [PMID 15174051]; CDCP1 (HPRD) [PMID 15174051]; CDK2 (IntAct/BioGRID) [PMID 26496610, 32814053]; CDK9 (BioGRID) [PMID 26209609]; CDKN1A (IntAct) [PMID 32814053]; CDS2 (IntAct) [PMID 32814053]; CEP44 (HPRD) [PMID 15174051]; CFB (HPRD) [PMID 15174051]; CFD (HPRD) [PMID 15174051]; CFH (HPRD) [PMID 15174051]; CFLAR (BioGRID) [PMID 25246592]; CFTR (IntAct/BioGRID) [PMID 26618866, 29924966]; CHKB (HPRD) [PMID 15174051]; CHMP4B (BioGRID) [PMID 31586073]; CHMP7 (IntAct) [PMID 32814053]; CHST8 (IntAct) [PMID 32814053]; CIAO2B (IntAct) [PMID 32814053]; CIT (BioGRID) [PMID 31586073]; CLCA2 (HPRD) [PMID 15174051].
GSN interacts with CLIC5 (HPRD) [PMID 10793131]; CLUHP3 (IntAct) [PMID 32814053]; CNOT1 (HPRD) [PMID 15174051]; COA7 (IntAct) [PMID 32814053]; COL2A1 (IntAct) [PMID 32814053]; COMT (IntAct) [PMID 32814053]; COX15 (IntAct/BioGRID) [PMID 29128334]; CRB1 (HPRD) [PMID 15174051]; CROT (HPRD) [PMID 15174051]; CSK (HPRD) [PMID 10210201]; CST3 (HPRD) [PMID 15174051]; CTBP1 (IntAct) [PMID 31041561]; CTSL (HPRD) [PMID 15174051]; CTTN (IntAct/BioGRID) [PMID 28877994, 35271311]; CUL7 (BioGRID) [PMID 24711643]; CXCR2 (IntAct) [PMID 21876773]; DAPK1 (IntAct/BioGRID) [PMID 32707033]; DBN1 (IntAct/BioGRID) [PMID 26496610, 28514442, 33961781]; DBNL (IntAct) [PMID 32814053]; DCD (HPRD) [PMID 15174051]; DCTN4 (BioGRID) [PMID 33961781]; DCTN5 (BioGRID) [PMID 33961781]; DCTN6 (BioGRID) [PMID 33961781]; DDX19B (BioGRID) [PMID 26186194]; DEPDC1B (IntAct/BioGRID) [PMID 32203420].
GSN interacts with DERL1 (HPRD) [PMID 15174051]; DGKG (HPRD) [PMID 15174051]; DICER1 (HPRD) [PMID 15174051]; DISC1 (IntAct/BioGRID) [PMID 29961565]; DLST (IntAct/BioGRID) [PMID 29128334]; DMD (HPRD) [PMID 15174051]; DNAJA3 (IntAct) [PMID 32814053]; DNALI1 (IntAct/BioGRID) [PMID 27173435]; DOT1L (BioGRID) [PMID 35850772]; DPF1 (IntAct) [PMID 32814053]; DPPA2 (IntAct) [PMID 32814053]; DPYS (IntAct) [PMID 32814053]; DPYSL5 (IntAct) [PMID 32814053]; DTNA (BioGRID) [PMID 20111909]; DUSP10 (IntAct) [PMID 32814053]; DUX4 (IntAct/BioGRID) [PMID 26816005]; E2F8 (IntAct) [PMID 32814053]; ECT2 (BioGRID) [PMID 31586073]; EGFR (IntAct) [PMID 20029029, 31980649]; EIF3K (IntAct/BioGRID) [PMID 27173435]; ELL2 (IntAct) [PMID 32814053]; ERBB2 (IntAct/BioGRID) [PMID 31980649]; ESR1 (IntAct/BioGRID) [PMID 20308691, 21182205, 25604459]; ESR2 (IntAct/BioGRID) [PMID 21182203, 29509190]; EYA1 (BioGRID) [PMID 28675297].
GSN interacts with EZH2 (BioGRID) [PMID 36517590]; F2 (HPRD) [PMID 15174051]; F7 (HPRD) [PMID 15174051]; FAM163A (IntAct) [PMID 32814053]; FAM184A (IntAct) [PMID 32814053]; FAM83A (IntAct) [PMID 32814053]; FBXO25 (BioGRID) [PMID 20473970]; FBXO34 (IntAct/BioGRID) [PMID 28514442]; FBXO40 (IntAct/BioGRID) [PMID 28514442, 33961781]; FBXO43 (BioGRID) [PMID 34645483]; FCHSD2 (IntAct) [PMID 32814053]; FGA (HPRD) [PMID 15174051]; FGD4 (BioGRID) [PMID 32203420]; FGD5 (BioGRID) [PMID 33762435]; FHIP1B (IntAct) [PMID 34882091]; FHIT (HPRD) [PMID 12833632]; FLNA (IntAct/BioGRID) [PMID 26496610]; FN1 (BioGRID/HPRD) [PMID 6092370, 15174051, 23750785]; FOSL1 (IntAct) [PMID 32814053]; FOSL2 (IntAct) [PMID 32814053]; FOXC1 (BioGRID) [PMID 34551306]; GAB2 (IntAct/BioGRID) [PMID 31980649]; GABARAPL1 (IntAct) [PMID 20562859]; GABBR1 (HPRD) [PMID 15174051]; GABPB1 (IntAct) [PMID 32814053].
GSN interacts with GARIN5B (HPRD) [PMID 15174051]; GAS2L1 (IntAct/BioGRID) [PMID 26186194, 28514442, 33961781]; GATA1 (IntAct) [PMID 32814053]; GCN1 (HPRD) [PMID 15174051]; GFAP (HPRD) [PMID 15174051]; GJC2 (HPRD) [PMID 15174051]; GNG8 (BioGRID) [PMID 33961781]; GOT1 (BioGRID) [PMID 33961781]; GRAP2 (HPRD) [PMID 15174051]; GRB2 (IntAct) [PMID 12577067]; GRXCR1 (BioGRID) [PMID 33961781]; GSK3B (IntAct/BioGRID) [PMID 30711629, 30824926]; GUSBP1 (IntAct) [PMID 32814053]; H3C1 (IntAct) [PMID 21179020]; H3C10 (IntAct) [PMID 21179020]; H3C11 (IntAct) [PMID 21179020]; H3C12 (IntAct) [PMID 21179020]; H3C2 (IntAct) [PMID 21179020]; H3C3 (IntAct) [PMID 21179020]; H3C4 (IntAct) [PMID 21179020]; H3C6 (IntAct) [PMID 21179020]; H3C7 (IntAct) [PMID 21179020]; H3C8 (IntAct) [PMID 21179020]; HAUS1 (IntAct) [PMID 32814053]; HBEGF (IntAct) [PMID 32814053].
GSN interacts with HDAC6 (BioGRID) [PMID 35676659]; HECTD3 (IntAct) [PMID 32814053]; HNRNPA1 (BioGRID) [PMID 25324306]; HP (HPRD) [PMID 15174051]; HPX (HPRD) [PMID 15174051]; HS1BP3 (IntAct) [PMID 32814053]; HSD17B12 (IntAct) [PMID 32814053]; HSD3B1 (IntAct) [PMID 32814053]; HSP90AA1 (BioGRID) [PMID 31273033]; HSPA8 (BioGRID) [PMID 32687490]; HSPBAP1 (IntAct) [PMID 32814053]; ID1 (IntAct) [PMID 32814053]; IFT20 (IntAct) [PMID 32814053]; IGDCC4 (HPRD) [PMID 15174051]; IGF2BP3 (BioGRID) [PMID 35031058]; IGFBP4 (IntAct) [PMID 32814053]; IGHG1 (HPRD) [PMID 15174051]; IGKC (HPRD) [PMID 15174051]; IL37 (IntAct) [PMID 32814053]; IQGAP1 (IntAct/BioGRID) [PMID 26496610]; IQGAP3 (IntAct) [PMID 32814053]; IQUB (IntAct) [PMID 32814053]; ISCA2 (IntAct) [PMID 32814053]; ISG15 (BioGRID) [PMID 33024031]; ITCH (BioGRID) [PMID 25246592].
GSN interacts with ITGA2 (HPRD) [PMID 15174051]; ITGAV (HPRD) [PMID 11577104]; ITGB3 (HPRD) [PMID 11577104]; ITGB5 (HPRD) [PMID 15174051]; ITIH1 (HPRD) [PMID 15174051]; ITPRID2 (IntAct) [PMID 32814053]; JARID2 (HPRD) [PMID 15174051]; JUN (IntAct) [PMID 32814053]; KCNMA1 (HPRD) [PMID 15174051]; KCTD17 (IntAct) [PMID 32814053]; KHDC4 (IntAct) [PMID 32814053]; KIF14 (BioGRID) [PMID 31586073]; KIF23 (BioGRID) [PMID 31586073]; KLHL20 (IntAct) [PMID 32814053]; KLHL3 (IntAct) [PMID 32814053]; KLK10 (BioGRID) [PMID 33961781]; KLK3 (HPRD) [PMID 15174051]; KRT1 (HPRD) [PMID 15174051]; KRT10 (HPRD) [PMID 15174051]; KRT13 (HPRD) [PMID 15174051]; KRT14 (HPRD) [PMID 15174051]; KRT16 (HPRD) [PMID 15174051]; KRT19 (IntAct) [PMID 32814053]; KRT33B (IntAct) [PMID 32814053]; KRT5 (HPRD) [PMID 15174051].
GSN interacts with KRT6A (HPRD) [PMID 15174051]; KRT6B (HPRD) [PMID 15174051]; KRT9 (HPRD) [PMID 15174051]; KRTAP19-5 (IntAct) [PMID 32814053]; KRTAP19-7 (IntAct) [PMID 32814053]; L1TD1 (IntAct) [PMID 25702638]; LAMTOR1 (IntAct) [PMID 32814053]; LAMTOR5 (IntAct) [PMID 32814053]; LASP1 (IntAct) [PMID 32814053]; LAT (HPRD) [PMID 15174051]; LDB3 (HPRD) [PMID 15174051]; LHX5 (IntAct) [PMID 32814053]; LIMA1 (IntAct/BioGRID) [PMID 26496610]; LIMK2 (HPRD) [PMID 11171090]; LINC00518 (IntAct) [PMID 32814053]; LONRF2 (IntAct) [PMID 32814053]; LOXL2 (BioGRID) [PMID 31409639]; LOXL4 (IntAct) [PMID 32814053]; LRRC39 (IntAct/BioGRID) [PMID 26186194, 28514442]; LSP1 (IntAct/BioGRID) [PMID 28514442, 33961781]; LURAP1 (IntAct) [PMID 32814053]; LYNX1 (IntAct) [PMID 32814053]; MAOB (IntAct) [PMID 32814053]; MAP1S (IntAct/BioGRID) [PMID 24366813]; MAPT (IntAct) [PMID 26402096, 35063084].
GSN interacts with MCM7 (IntAct) [PMID 32814053]; MCRS1 (IntAct) [PMID 32814053]; MDM2 (BioGRID) [PMID 17373842]; MEN1 (BioGRID) [PMID 35850772]; MIA2 (HPRD) [PMID 15174051]; MIIP (IntAct) [PMID 32814053]; MLST8 (IntAct) [PMID 32814053]; MPG (BioGRID) [PMID 23537643]; MPP1 (IntAct) [PMID 32814053]; MRM1 (IntAct) [PMID 32814053]; MRPS14 (IntAct) [PMID 32814053]; MSANTD3 (IntAct) [PMID 32814053]; MYC (IntAct/BioGRID) [PMID 21179020, 32814053, 35013218]; MYH9 (IntAct/BioGRID) [PMID 26496610]; MYL4 (HPRD) [PMID 15174051]; MYO18A (IntAct/BioGRID) [PMID 26496610]; MYO19 (IntAct/BioGRID) [PMID 26496610]; MYO6 (IntAct/BioGRID) [PMID 28514442]; MYOZ2 (IntAct) [PMID 32814053]; NAPA (IntAct) [PMID 28877994]; NAPG (IntAct) [PMID 28877994]; NCF1 (IntAct) [PMID 32814053]; NCKIPSD (BioGRID) [PMID 33961781]; NCOA3 (HPRD) [PMID 15174051]; NDEL1 (IntAct) [PMID 32814053].
GSN interacts with NEDD8 (IntAct) [PMID 32814053]; NETO2 (IntAct) [PMID 32814053]; NEXN (IntAct/BioGRID) [PMID 28514442, 33961781]; NFE2 (IntAct) [PMID 32814053]; NGEF (IntAct) [PMID 32814053]; NLRC4 (HPRD) [PMID 15174051]; NPHS1 (HPRD) [PMID 15174051]; NR1D2 (IntAct) [PMID 32814053]; NR1H2 (IntAct) [PMID 32814053]; NSMCE2 (IntAct) [PMID 32814053]; NUPR1 (BioGRID) [PMID 32780723]; OBSL1 (BioGRID/HPRD) [PMID 15174051, 24711643]; ODAD3 (IntAct) [PMID 32814053]; OR2A4 (BioGRID) [PMID 33961781]; OR2T6 (HPRD) [PMID 15174051]; OR3A2 (HPRD) [PMID 15174051]; OR8D2 (HPRD) [PMID 15174051]; OTUD7B (IntAct) [PMID 32814053]; PAK1 (IntAct/BioGRID) [PMID 31980649]; PALB2 (HPRD) [PMID 15174051]; PALS1 (IntAct) [PMID 32814053]; PANX2 (IntAct) [PMID 32814053]; PARP11 (IntAct) [PMID 32814053]; PCDH1 (HPRD) [PMID 15174051]; PCED1B (HPRD) [PMID 15174051].
GSN interacts with PCNA (IntAct) [PMID 26030842]; PDE4B (BioGRID/HPRD) [PMID 15174051, 34039624]; PDZRN4 (HPRD) [PMID 15174051]; PEBP1 (IntAct/BioGRID) [PMID 31980649]; PEG3 (HPRD) [PMID 15174051]; PER1 (IntAct) [PMID 32814053]; PER2 (BioGRID) [PMID 35122331]; PF4V1 (HPRD) [PMID 15174051]; PFN1 (IntAct) [PMID 17470807]; PFN2 (IntAct/BioGRID) [PMID 27173435]; PHF23 (IntAct) [PMID 32814053]; PHGDH (IntAct) [PMID 28877994]; PIK3CA (BioGRID) [PMID 11577104]; PIK3CG (HPRD) [PMID 11577104]; PINK1 (BioGRID) [PMID 31300519]; PLA2G4F (HPRD) [PMID 15174051]; PLAG1 (HPRD) [PMID 15174051]; PLAUR (IntAct) [PMID 32814053]; PLCG1 (BioGRID) [PMID 9164868]; PLCL2 (IntAct) [PMID 32814053]; PLEKHA7 (IntAct) [PMID 28877994]; PLEKHG1 (IntAct/BioGRID) [PMID 32203420]; PLEKHG3 (BioGRID) [PMID 32203420]; PLEKHG6 (IntAct/BioGRID) [PMID 28514442, 33961781]; PLEKHG7 (IntAct) [PMID 32814053].
GSN interacts with PLEKHS1 (IntAct) [PMID 32814053]; PLK4 (BioGRID) [PMID 27872092]; POLR1D (IntAct) [PMID 32814053]; POLR1H (IntAct) [PMID 32814053]; POTEF (BioGRID) [PMID 33961781]; POTEI (BioGRID) [PMID 33961781]; POU6F2 (HPRD) [PMID 15174051]; PPARA (IntAct) [PMID 32814053]; PPBP (HPRD) [PMID 15174051]; PPIE (IntAct) [PMID 32814053]; PPM1B (IntAct/BioGRID) [PMID 17353931]; PPP1CB (IntAct/BioGRID) [PMID 26496610]; PPP1CC (BioGRID) [PMID 30344098]; PPP1R12B (IntAct) [PMID 32814053]; PPP1R16A (IntAct) [PMID 32814053]; PPP1R18 (IntAct/BioGRID) [PMID 26186194, 28514442, 33961781]; PPP1R21 (IntAct) [PMID 32814053]; PPP2R2B (BioGRID) [PMID 33961781]; PRG4 (HPRD) [PMID 15174051]; PRKAB2 (IntAct) [PMID 32814053]; PRKCZ (BioGRID) [PMID 29491746]; PRKN (IntAct) [PMID 32814053]; PRPF8 (BioGRID) [PMID 28515276]; PRSS3 (HPRD) [PMID 15174051]; PSMD4 (BioGRID) [PMID 12601813].
GSN interacts with PSME1 (IntAct) [PMID 32814053]; PTDSS1 (BioGRID) [PMID 33961781]; PTK2 (BioGRID) [PMID 11577104]; PTK2B (BioGRID/HPRD) [PMID 12578912]; PTPN12 (BioGRID) [PMID 11577104]; PXN (BioGRID/HPRD) [PMID 11577104]; QTRT2 (HPRD) [PMID 15174051]; RAB11A (BioGRID) [PMID 37232246]; RAB25 (BioGRID) [PMID 37232246]; RAB2B (IntAct) [PMID 32814053]; RABL2B (IntAct) [PMID 32814053]; RALBP1 (IntAct) [PMID 32814053]; RANBP2 (HPRD) [PMID 15174051]; RANBP3 (HPRD) [PMID 15174051]; RANGRF (IntAct) [PMID 32814053]; RBM18 (IntAct/BioGRID) [PMID 26186194, 28514442, 33961781]; RBM39 (BioGRID) [PMID 28302793]; RBM46 (IntAct) [PMID 32814053]; RC3H2 (BioGRID) [PMID 30209976]; RCOR3 (IntAct) [PMID 32814053]; RELA (IntAct) [PMID 32814053]; RESF1 (HPRD) [PMID 15174051]; RGR (IntAct) [PMID 32814053]; RIGI (BioGRID) [PMID 32513696]; RIMKLA (IntAct) [PMID 32814053].
GSN interacts with RLF (HPRD) [PMID 15174051]; RNF138 (IntAct) [PMID 32814053]; RPL31 (IntAct) [PMID 32814053]; RPN1 (IntAct) [PMID 28877994]; RPRD1B (IntAct) [PMID 28877994]; RPS15A (IntAct) [PMID 32814053]; RPS4X (IntAct) [PMID 32814053]; RPSA (IntAct) [PMID 28877994]; RRBP1 (IntAct) [PMID 28877994]; RSPRY1 (IntAct) [PMID 28877994]; RUSC1-AS1 (IntAct) [PMID 32814053]; RYR2 (HPRD) [PMID 15174051]; SACS (HPRD) [PMID 15174051]; SAFB (IntAct) [PMID 28877994]; SCAF1 (HPRD) [PMID 15174051]; SCN5A (HPRD) [PMID 15174051]; SCRIB (IntAct) [PMID 23853584]; SDC4 (IntAct) [PMID 28877994]; SDHB (BioGRID) [PMID 22939629]; SEC13 (IntAct) [PMID 28877994]; SEC23A (IntAct) [PMID 28877994]; SEC23B (IntAct) [PMID 28877994]; SEC24C (IntAct) [PMID 28877994]; SEC61B (HPRD) [PMID 15174051]; SEH1L (IntAct) [PMID 28877994].
GSN interacts with SEMA4G (IntAct) [PMID 32814053]; SEMA6C (HPRD) [PMID 15174051]; SEMA7A (IntAct) [PMID 28877994]; SEPHS1 (IntAct) [PMID 28877994]; SEPTIN2 (IntAct) [PMID 28877994]; SEPTIN7 (IntAct) [PMID 28877994]; SERPING1 (HPRD) [PMID 15174051]; SERPINH1 (IntAct) [PMID 28877994]; SESTD1 (IntAct/BioGRID) [PMID 27173435]; SET (IntAct) [PMID 28877994]; SETD1A (IntAct) [PMID 28877994]; SETX (HPRD) [PMID 15174051]; SF1 (IntAct) [PMID 28877994]; SFPQ (IntAct) [PMID 28877994]; SGF29 (IntAct) [PMID 28877994]; SGO2 (HPRD) [PMID 15174051]; SGTA (IntAct) [PMID 28877994]; SH2D3C (IntAct/BioGRID) [PMID 31980649]; SH3BGRL (IntAct/BioGRID) [PMID 31980649]; SH3BP5 (HPRD) [PMID 15174051]; SH3GL1 (IntAct) [PMID 28877994]; SH3KBP1 (IntAct) [PMID 28877994]; SHKBP1 (IntAct) [PMID 28877994]; SIPA1L3 (IntAct) [PMID 28877994]; SLA2 (HPRD) [PMID 15174051].
GSN interacts with SLBP (IntAct) [PMID 28877994]; SLC1A5 (HPRD) [PMID 15174051]; SLC25A13 (HPRD) [PMID 15174051]; SLC7A8 (IntAct) [PMID 32814053]; SLC9A8 (HPRD) [PMID 15174051]; SMARCB1 (IntAct) [PMID 32814053]; SMN1 (IntAct) [PMID 28877994]; SMN2 (IntAct) [PMID 28877994]; SMTN (IntAct) [PMID 28877994]; SNIP1 (BioGRID) [PMID 35945219]; SNRNP70 (IntAct/BioGRID) [PMID 28877994, 29802200]; SNW1 (IntAct) [PMID 28877994]; SNX9 (IntAct) [PMID 28877994]; SOCS6 (IntAct) [PMID 32814053]; SORBS1 (IntAct) [PMID 28877994]; SORBS2 (IntAct) [PMID 28877994]; SORBS3 (HPRD) [PMID 15174051]; SP2 (IntAct) [PMID 32814053]; SPAST (HPRD) [PMID 15174051]; SPATA12 (IntAct) [PMID 32814053]; SPATA24 (IntAct) [PMID 32814053]; SPATA31A7 (HPRD) [PMID 15174051]; SPATS1 (IntAct) [PMID 32814053]; SPINT1 (IntAct) [PMID 28877994]; SPMAP2 (IntAct) [PMID 32814053].
GSN interacts with SPRY4 (IntAct) [PMID 32814053]; SPRYD7 (IntAct) [PMID 32814053]; SPTAN1 (IntAct) [PMID 28877994]; SPTBN1 (IntAct) [PMID 28877994]; SQSTM1 (IntAct) [PMID 28877994]; SRC (IntAct/BioGRID) [PMID 11577104, 28877994]; SRRM2 (IntAct) [PMID 28877994]; SRRT (IntAct) [PMID 28877994]; SSH1 (IntAct/BioGRID) [PMID 28514442, 33961781]; SSR1 (IntAct) [PMID 28877994]; ST13 (HPRD) [PMID 15174051]; STAB2 (IntAct) [PMID 18519035]; STAU1 (BioGRID) [PMID 36232890]; STK39 (BioGRID) [PMID 14563843]; STOML2 (IntAct) [PMID 28877994]; STON2 (IntAct) [PMID 28877994]; STX17 (BioGRID) [PMID 33961781]; STX19 (IntAct) [PMID 32814053]; SYDE2 (IntAct/BioGRID) [PMID 32203420]; SYNPO (IntAct/BioGRID) [PMID 26496610]; TBCC (IntAct) [PMID 32814053]; TCAP (IntAct) [PMID 32814053]; TENT5B (IntAct) [PMID 32814053]; TERF1 (IntAct) [PMID 32814053]; TET2 (IntAct) [PMID 32814053].
GSN interacts with TEX14 (IntAct/BioGRID) [PMID 32707033]; TEX35 (IntAct) [PMID 32814053]; TFCP2 (BioGRID) [PMID 31501420]; THOC1 (IntAct/BioGRID) [PMID 26496610]; THRAP3 (HPRD) [PMID 15174051]; TIAM1 (HPRD) [PMID 15174051]; TIMM17B (IntAct) [PMID 32814053]; TLN2 (HPRD) [PMID 15174051]; TM6SF1 (IntAct) [PMID 32814053]; TMEM115 (HPRD) [PMID 15174051]; TMEM61 (IntAct) [PMID 32814053]; TMOD1 (IntAct/BioGRID) [PMID 26186194, 28514442, 33961781]; TMOD2 (IntAct/BioGRID) [PMID 26186194, 28514442, 33961781]; TMOD3 (IntAct/BioGRID) [PMID 28514442, 33961781]; TMT1A (IntAct) [PMID 32814053]; TMTC1 (IntAct) [PMID 32814053]; TMUB2 (IntAct) [PMID 32814053]; TNIK (HPRD) [PMID 10521462]; TNIP1 (BioGRID) [PMID 36898370]; TOB1 (IntAct) [PMID 32814053]; TOM1L1 (IntAct/BioGRID/HPRD) [PMID 16169070]; TOR1AIP2 (IntAct) [PMID 32814053]; TP53 (BioGRID) [PMID 25144556]; TRAPPC11 (HPRD) [PMID 15174051]; TRIM23 (IntAct) [PMID 32814053].
GSN interacts with TRIM37 (BioGRID) [PMID 33194618]; TRIM67 (BioGRID) [PMID 36215168]; TRIM69 (IntAct) [PMID 32814053]; TSC22D1 (HPRD) [PMID 15174051]; TSNAX (IntAct) [PMID 32814053]; TSPAN2 (IntAct) [PMID 32814053]; TTN (HPRD) [PMID 15174051]; TTPAL (HPRD) [PMID 15174051]; TTR (HPRD) [PMID 15174051]; UBC (IntAct) [PMID 26496610]; UBE2A (IntAct) [PMID 32814053]; UBE2I (IntAct) [PMID 27107014]; UBE2Q2 (BioGRID) [PMID 16300736]; UBE2V1 (IntAct) [PMID 32814053]; UCK1 (IntAct) [PMID 32814053]; VASP (HPRD) [PMID 11093254]; VCL (BioGRID/HPRD) [PMID 11577104]; VDAC1 (IntAct/BioGRID/HPRD) [PMID 11039896, 17254575]; VMP1 (IntAct/BioGRID) [PMID 30833792]; VPS11 (IntAct) [PMID 32814053]; VPS37A (IntAct) [PMID 32814053]; VPS54 (IntAct) [PMID 32814053]; WASL (IntAct/DIP/BioGRID) [PMID 16531231]; WBP1L (IntAct) [PMID 32814053]; WDR20 (IntAct) [PMID 32814053].
GSN interacts with WEE2-AS1 (BioGRID) [PMID 36123327]; WNT7A (IntAct) [PMID 32814053]; YAP1 (BioGRID) [PMID 31501420]; YES1 (IntAct/BioGRID) [PMID 32707033]; ZBTB14 (IntAct) [PMID 32814053]; ZBTB18 (IntAct) [PMID 35800763]; ZCCHC17 (IntAct) [PMID 32814053]; ZNF232 (HPRD) [PMID 15174051]; ZNF292 (HPRD) [PMID 15174051]; ZNF333 (IntAct) [PMID 32814053]; ZNF436 (IntAct) [PMID 32814053]; ZNF581 (IntAct) [PMID 32814053]; ZNF585A (BioGRID) [PMID 26496610]; ZNF829 (IntAct) [PMID 32814053]; ZRANB1 (BioGRID) [PMID 35944360].
GSN is in a complex with PRUNE1 (CORUM) [PMID 17103319].